Set: BV-173
Species: Homo sapiens
Database: Harmonizome dataset GDSC Cell Line Gene Expression Profiles
Set type: cell line
Association: gene-cell line associations by differential expression of gene across cell lines
Measurement: gene expression by microarray

High expression (262):
DENND3, ZNF696, MCM4, JRK, NME8, CSPP1, MTDH, PTDSS1, PRKDC, MTERF3, PARP16, CPSF1, TFEC, IKBKB, PLPBP, SOCS2, NDUFS3, TBXA2R, FNTA, KCNK12, SUN2, PPM1F, GINS3, DNTT, BMP2K,
KCNA5, ZHX2, CRADD, UBE2V2, SCARF1, HLX, ZBTB48, TGS1, ZNF34, VDAC3, KAT6A, TRAF3IP2, BRF2, ARMC1, TERF1, LYPLA1, SHARPIN, LOC155060, CHCHD7, RECQL4, PCDH12, CD19, ZNF282, SCRIB, EDEM1,
TMCO6, FUT7, ANKRD26, DCAF13, TREH, EIF3H, PUF60, GABRA4, TSPOAP1, GRK6, DSCC1, TBX21, NCF4, NUCLEOLIN, NR3C1, EIF4EBP1, ZBTB24, EIF3E, MATK, TEC, EEF1D, ZNF16, LEMD3, REXO4, PRDX1,
CIAO3, MEF2C, ERG, GDI2, HACD1, BANK1, DOK3, TCOF1, RRP1B, CYTL1, MTUS2, RAG1, UQCRB, IGLL1, KCNN2, HMHB1, NLE1, TNFRSF1B, CST7, GIMAP4, VPREB1, PABPC3, MAP1S, CD52, KCNMB3,
LDB3, DDHD2, PTPN7, CAD, IL21R, LRRC14, NSMAF, NRIP1, DAZAP1, PSMA6, MICAL1, H1-3, BTK, WWC3, LAT2, LTK, DPEP1, TOP2B, MAPKBP1, CYP2R1, KANK3, IMPDH2, QTGAL, TCF3, INTS8,
EIPR1, RAG2, NGLY1, NTHL1, PDS5A, H4C3, HPS4, SEMA3G, APEX1, INPP5D, RFC2, AP3M2, FCMR, ARFGEF1, NRN1, MLNR, NBN, GAB2, TERT, QRSL1, TFAP4, NAT10, FBXL6, SLC25A32, LARS1,
TCL1A, GNL3, TRPM2, LPAR6, LY86, SLC52A2, FLT4, SSRP1, PTP4A3, EHMT2, CDT1, PRPF19, S1PR4, RPL8, CHAF1A, SMARCD2, PTGER4, S1PR5, LAPTM4B, WDR76, COPS5, POLD1, BCL11A, CYRIB, TRMT2A,
MLST8, PRKCE, SSBP2, MYB, CCNF, LEF1, HIGD1B, COMT, CARD9, MSH5, TMF1, PTPRCAP, NOLC1, POLB, MAN1A1, NOL9, ZNF623, TMEM109, NOD1, TTF1, GFUS, HOMER1, LOC257152, PYCR3, FBXO41,
VPREB3, CDC25A, FLT3, ADSL, PHF11, MFNG, PRPF40A, KCNC4, TOP3B, GNB1L, ATIC, AEBP1, SMPD2, FAIM, ELAC2, CEACAM21, LMO2, PIDD1, GNA15, ARID5A, ZNF74, NSD3, MCM3, MEF2D, TCIRG1,
ZNF695, DARS1, UBN1, TFAM, POLE, EIF3D, IKZF1, FHIT, ANKLE2, CORO7, PFAS, IRAG2, JMJD4, IKZF2, PABPC1, SLC22A2, LRP5L, DGKD, H3C7, PPAN, OLA1, KLRF1, JCHAIN, ASH2L, NKG7,
STK32B, UBR5, CLEC11A, FOLR2, GRK2, FGF22, PEX26, MCM2, PDGFA, LDLRAP1, NME6, LRCH4

Low expression (287):
PSMD5, VEGFA, ZBTB43, TFDP2, ZNF562, ATP6V0A1, SEC61B, TRIM32, AACS, YOD1, CAPN9, PIGH, CIB2, ZNF180, ABHD10, SLC30A9, HK1, TWSG1, SHB, ZNF280D, TECPR2, TFCP2, PNMA1, MRPS22, ZFR,
SGCB, CHST4, B9D1, GNG4, AIPL1, SFT2D2, TUBG2, CCDC91, BMP1, GOLGB1, SLC19A2, FAM50A, BTD, AUH, KDELR3, MAPRE3, PSMB7, MRS2, COQ4, WHRN, UAP1L1, ARHGEF10L, PINK1, DAPK3, CASD1,
DSTN, ZNF440, P4HTM, MOBP, FGD1, UQCRQ, DYNLL1, CTSV, LMTK1, LHFPL2, FKBP14, TMEM168, SLC25A13, PTMS, FBXO3, RGS2, GOLM1, SEC61G, RYK, DACH1, LIMK1, RC3H2, KRT31, TPM1, FGFR3,
SYNC, VDR, GRIN2B, PTHLH, NDFIP1, RAD51C, GOSR2, RAB1A, ZNF510, BAZ2B, MYEF2, CHST3, CLSTN3, PPP2CB, SV2C, ASAP3, ZNF219, SLC25A51, MREG, RHOBTB2, MTMR12, LAMTOR2, SGSH, PIP4K2C, ATP5ME,
HSPA5, PIK3C2A, OAS3, SNX9, KIF3A, ASB6, PDZD2, RALGPS1, PHKA1, CDC42EP1, GNPDA1, RAB4A, XPNPEP1, H2AC17, PLPP1, UBL5, EIF6, PSEN2, RGL2, ACVR2A, RING1, SPRR1B, AGBL2, SDF2, ATP6V1G1,
GAS2, RAB26, CTNNAL1, SPR, DNAH7, TMEM45A, TVP23B, SLC31A2, STARD5, PCDHA9, EPB41L4B, ZBTB38, CXCR6, MINPP1, ISYNA1, MEIS2, AGMAT, SS18, DST, RNF144A, NEUROD4, ACSL3, GMFB, ATP5F1E, ABHD5,
HS3ST2, VPS54, SGK2, PCBD1, COPB2, TBX5, BLVRA, B4GALT4, BAG3, XKR8, NPDC1, EEF1A2, PLCD1, SUPT20H, TDRD7, NBEA, TXN, PRKAG1, ATOX1, ASTN1, CTAGE1, SKIL, PTS, SNRPN, SEMA6A,
MYOC, ADD2, SEPTIN10, CAP2, EHD3, ERP44, CD177, PLCG1, PCOLCE2, COQ3, BTG3, TANC2, DCLK2, GRM8, CRYGC, DHCR24, YTHDC2, UBE2H, NCS1, MPDZ, ABCC10, COL4A2, RET, EXD2, APOD,
SCN11A, CYB5R2, BNIP3L, SIX2, B4GALNT1, CXCL12, MRTFB, ZNF223, GABBR1, IQCK, NRIP3, ATP5PD, AMBP, NR0B1, YIPF1, PDLIM5, TMSB15A, COL8A2, EXT1, ARL2BP, ORMDL2, DCAF6, MTHFS, LACTB2, SEC23A,
GNS, ADAMTS9, ELP1, ANXA5, APPL2, LGR4, TUT7, KCTD9, HKDC1, FZD7, HAO1, PCSK5, IL13RA1, UBE2E3, SMPDL3A, RLN2, RAB21, HOXD4, DNAJC6, DPF3, GALNT11, INPP1, BMAL2, SMARCD3, GRAMD2B,
PTPRD, MBIP, SPTLC1, PKP2, MAPKAP1, DELEC1, MICALL2, SDHC, GOLGA1, PTX3, KRT9, EPN2, ENO2, BDNF, RIPK1, CDC14B, DUSP5, UPK1B, LGALS8, SEM1, ACP2, NMT2, TNFAIP1, DLX2, RBFOX2,
CIDEC, MORC4, SLC38A6, PLIN1, ADAM21, SERPINB10, APPBP2, GAREM1, AKTIP, TMEM176A, ANKEF1, CRIPT
